Organism: Homo sapiens
Source: ENCORI (starBase), predicted sites supported by Argonaute CLIP-seq

Targets (2472):
BLCAP, BPTF, PIP5K1A, FKBP15, TMEM35B, MMRN2, AKIRIN2, TBC1D20, CBLB, RAB34, YY1, FDFT1, GATAD2B, GRIA2, AC073508.2, ACVR2B, DERPC, RAB31, PELI1, AXIN2, TSPYL4, SYNPO, PRKAR1A, UBE2L3, ARIH1,
RIOK1, MAFF, BRK1, SNIP1, SLC1A2, CRYBG1, TIMM21, FZD5, HS2ST1, MDH2, HYCC2, ANKS6, PLEKHA3, DRAM1, RAB3D, RCC2, DMXL1, USP38, JPT2, SPRED1, ADORA2B, PCDHAC2, GAPVD1, SLC7A1, SDHD,
PTCD3, STX2, RPIA, STC1, MRI1, ANKRD11, MARCKS, TET2, AC027796.3, JUP, GSK3B, CALCOCO1, FGF2, MBNL1, SHISA2, SEPTIN10, ZNF831, AR, BCKDHA, TMBIM1, RNF19A, COG5, RAB10, DSG2, FAM217B,
MBD6, TNFSF11, SACK1D, RPUSD1, CTNND1, NAA15, PALM2AKAP2, EDEM1, SGPP1, CCDC117, UBE2O, ZNF609, HMGN4, TCF3, TRIB1, ERC1, NUDT16, ASF1A, ZRANB1, OTULIN, TYSND1, IFNLR1, SERTAD3, PCDHA6, GAB1,
PCDHGB3, XPO7, THUMPD1, FBXO30, VAMP4, PHF20L1, IKZF2, SLC16A1, ANXA7, CMTM3, ZBTB11, COQ9, LSS, EFNB1, SPIN1, NXF1, CDK4, WASL, GALNT7, SBDS, HABP4, SIVA1, INSIG2, APAF1, LRP1,
S1PR3, CASC3, ATP2B2, RALA, CTDSPL, NPEPPS, AP1M2, MYCBP2, SPIRE1, IFNAR2, TBC1D9B, POLE4, CDC42BPA, PCDHGA2, CDK2AP2, CTBP2, PCDHA9, GABRG2, ATF7IP, EMB, LHX2, PCDHGA6, STK35, ZEB1, MDN1,
ZNF770, DHDDS, KDELR1, UNC13B, ZNF618, PDHX, ITPR1, SDC1, ATP6V1E1, ARHGAP28, RAB11FIP1, ZHX2, KLHL21, VIM, ZNF706, PIKFYVE, PLEKHF2, DAB2, FEM1A, CEP170B, ST13, KXD1, EXOC8, PTPN12, KCNMB4,
STX6, RIN2, L2HGDH, SH2B3, NFIX, EEF1AKMT2, IDH1, ACAP2, PRPF38B, IGF2BP1, BAG5, SHC1, XPO6, DFFA, GNG10, KIFBP, SQSTM1, MMS19, MFNG, ZFAND3, EEA1, KCTD12, SORBS2, FOXJ2, FOXP1,
USF3, COPZ1, ARHGDIA, STRADA, EIF3A, ANXA4, DNAJC1, PIP4K2A, IMP3, IGFBP3, CD44, ID2, OTUD1, TMEM184B, KRT80, SETD2, DNAJB6, LGALS8, FHL2, GOLIM4, CLDND1, MRPL38, PTPRE, AHCTF1, CDS1,
CCDC50, ANKRD50, ZNF385A, CIRBP, ZDHHC20, NFIB, PARP9, CACNA2D1, ZNF275, ZRANB2, FXR2, BCL2L2-PABPN1, N4BP2L1, SH3GLB1, CEP97, GSS, PROX1, TMEM138, ZSWIM6, RPS14, IVNS1ABP, SLC25A42, CRAT, MAPK14, AC011462.1,
TENT2, SSB, KLHDC8B, DHX40, PDE4D, ILF3, ZFYVE26, STAG1, PRR14L, CSRNP3, NF2, DLX5, RELA, DPY19L3, RTL8A, AC012213.5, MKX, NSUN2, KLF7, THG1L, KLHL38, HEATR5A, MAT2A, TEX261, NOTCH1,
POGK, PCDHA3, CEMIP2, SLC7A2, GSE1, EEIG1, NR3C2, ENDOD1, PXN, NFIC, MARCKSL1, ACADM, TFRC, PCDHA13, TM9SF2, SRRM4, ABCA1, LAD1, SLC25A32, PCDHGA10, CRTAP, DBI, PRLR, ATP2B1, MRPS5,
SLC44A1, RNF135, ANGPT2, GLI3, C6orf120, KATNBL1, TMEM245, NIPBL, DAAM2, ADAT1, UBR7, GTF2A1, CTNND2, ZNRF3, RAPGEF2, RNF144B, COTL1, ARAF, AC132217.2, SUPT4H1, PABPN1, ALCAM, ARNT2, NHLRC2, RBM48,
BPNT2, CDCA5, CAMTA2, SNX27, ATP5PB, PRKAB2, VAPA, EHD3, C2orf68, HACD2, GATAD2A, HTATIP2, ASXL1, LYRM2, CCDC68, SELENOT, DAAM1, DNAJC13, PALS1, EIF1AD, RAB6A, CERS2, ZYG11B, MAP7D1, CNOT2,
SGSH, UBXN4, TMEM158, NUP58, ATP6V0A2, COLGALT1, GPCPD1, SFT2D2, UTP14C, TOR1AIP2, PTBP1, CGGBP1, MBP, TXNDC5, AGO1, FADS1, TAF13, MIGA1, FSTL3, GSN, ARID4B, HSDL1, SSR1, SMG5, G3BP2,
ZNFX1, PAQR3, RECQL, RAB29, PPTC7, AKAP13, GALNT10, CCL2, ARHGEF1, SLC2A1, RLIM, CHD1, STAM2, ARHGAP19, RRS1, SEC22A, RANBP9, OTUD3, RAB11FIP2, ZBTB34, PCDH9, CSF2RB, SSRP1, SLC19A1, EIF4EBP2,
EYA3, PHF19, P2RX5-TAX1BP3, THAP2, PNPO, JADE3, LEPR, GRK3, HNF4A, CD99L2, PREX1, DSN1, PDXDC1, VEZF1, MED19, COL5A1, SEMA5A, SLC35E1, PCDHGC3, SNAP29, GABARAP, WDR1, MED13, FOXO3, SLC17A5,
CNN3, POPDC1, QKI, SEPTIN11, FLRT3, AC244197.3, PCDHA1, DBNL, STK25, SNAP23, JADE2, FAM171A1, BCL11A, CENPQ, CCM2, TSEN15, PTPN9, TSN, WBP1L, WDR6, EXTL3, SMC1A, RPL22, EPHX4, CNOT11,
RAP2B, LCORL, CCL22, CREBRF, ATL2, UNG, TUFT1, ANP32E, ELOVL2, CYTH3, SPRTN, STX17, C11orf24, ARID3B, SARM1, PEX5L, TSPAN4, MTDH, GIGYF1, SEMA3A, BBX, SNX3, MYH10, MLLT3, CPEB4,
EIF4A2, QTRT2, ARHGAP32, ITFG1, NRP1, RMP64, TSPYL1, HMGA2, FBXO11, WLS, CXADR, TMCC3, RCC1, RPRD1B, CYTL1, ZNHIT6, LMBR1, TMEM107, JUN, RGL1, FURIN, NIPA1, STXBP4, PLEKHA6, KLF6,
ITPRIP, GGA2, PRKCD, RAB2A, ACADVL, PTPRF, MLXIP, TMEM101, EHD4, ZBTB10, MUL1, EPHB4, CIAO1, E2F7, TNPO2, TICRR, RHBDD1, TWSG1, SEPSECS, PTPRD, DENND4B, FGFRL1, ZNF501, ADAR, ENAH,
LPIN1, SLC7A5, F11R, PMEPA1, LCP1, ZFAND5, ARID5B, ETV3, ICMT, EPHA7, TMTC3, SWAP70, GAS1, NSD2, SCAMP4, DENND11, ATAD2, PACS1, CDC25A, TMEM64, ZKSCAN5, DDAH1, TRAF3, NARS1, SLITRK5,
LAMP2, CELF1, SVIL, CD274, ANG, ELK3, BIK, CD47, STX3, LEMD3, NAV3, SNRNP48, NAA50, PPP3CA, INTS6, CHLSN, JPH3, ASAP2, PCDHGB7, PCDHA4, TIMMDC1, MAST4, EMC10, TM2D3, PCDH8,
ALDH1A1, PAPSS2, NECAP1, PTPN23, PCSK6, CDK6, PPP6C, GTPBP8, LRRC58, TMED4, UAP1L1, NUDT19, SPOPL, EI24, CDV3, HNRNPLL, HAS2, GSTK1, DEF8, ZMIZ1, AHR, AFF4, DYNLT3, CNIH4, PCTP,
GNA13, TNR, LIMS2, ANKRD12, DDX3Y, PDE4B, CCN2, TMEM127, SHOC2, NUP62, CHD9, KLF16, SLC6A8, PPP1R9B, SNTB2, RCOR1, CMTM4, IPO4, REEP3, SPAG9, RECK, SIGMAR1, NUP98, SERTAD2, RBMS1,
RUBCN, AHCYL2, SLC25A36, SGMS1, CCND1, CARHSP1, RBMS2, BRWD1, FZD4, RALGAPB, WNT7B, ZNF559, SUZ12, MYO10, NCKAP1, SRP9, CAPZA1, HNRNPC, PCDHAC1, TMED1, SMARCAD1, B4GALT5, CERT1, CEP68, ARSB,
ZNF24, C11orf87, IL1RAP, MMS22L, MAP7, SETD5, NRAS, GTF3C4, SAE1, SMAD5, TGFB1, FOXK1, UBE2W, PRDX6, FNDC3B, RTL8C, IFFO2, LSM12, WWC3, EYA1, FCHSD2, ZNF445, CHERP, RHBDF2, XRN1,
SP1, RELT, SLC4A7, SEMA4C, NOP10, RIC8B, TRNP1, TYK2, MYO5A, NEK9, PHLDA1, DCAKD, CREB5, ASH2L, MCM10, RASGRF2, BZW1, LIPA, TM9SF4, DAG1, CAPNS1, TGFBR3, BTG2, ATP1B1, TDRP,
PTPN11, CHSY1, IKBIP, SPECC1, BAZ2B, TUBA1B, SLC38A1, ZNF35, PLP1, PCDHGA9, FEM1B, NSD3, GOLM2, TSNAX, VAT1, ARIH2, RBL2, PDCD5, CCDC97, THBS1, SIK1, CYP27C1, PCDHGA11, YAP1, HECTD2,
MYCBP, JAG1, ALDH5A1, SNX4, CAPRIN2, FBXO31, TMC7, KCTD2, ZDHHC21, RASSF3, SERINC2, MYO18A, CDK13, DDX52, AGRN, SLC2A8, TMEM106B, IGF2R, RNF11, PDLIM5, MLF2, ZMYM3, AK2, PUS7, RHOJ,
ATP6V1C1, ATAD1, AZI2, SEPTIN7, TAX1BP3, SLC50A1, SLC25A1, ARRB1, MTNAP1, WDR45B, GREB1L, MARVELD1, PTBP2, PGM1, RNF220, RNF8, RAD17, IL1R1, NFAT5, TMF1, ZNF792, GID8, E2F3, DNAJC10, RAP2C,
AGPS, DIDO1, SOAT1, CPTP, SCN8A, BACH2, FAM234A, MIB1, TGOLN2, NOTCH2, RICTOR, PTPRJ, SLC35A2, BMP2K, ZKSCAN8, DPH2, SHC3, MIER2, GNA12, PLSCR3, GUCD1, CCDC28A, OPA1, MAFK, MAGT1,
APH1B, STAG2, GPAT4, COL8A1, ZCCHC14, USP40, RIF1, SIN3A, GOLGA7, ARK2N, CREB1, MAL2, PEDS1-UBE2V1, SLC9A8, GADD45A, NR4A1, ANO6, GHITM, MED12L, IL6R, SRP68, LIMD2, EXOSC2, C6orf89, CCDC121,
MYRF, DDB1, ATG2A, TBC1D2B, MYORG, CCDC47, TRIM36, ZFP36L2, FRMD8, SRGAP1, SF3A1, FLVCR1, HBS1L, CDCP1, STAT3, EPC1, ZBTB7B, BEX3, KBTBD11, KLF4, TRPC4AP, SAMD4A, MDFIC, UQCR11, STMND1,
SEMA6B, ZNF503, YPEL1, ZMPSTE24, PITPNA, CDC25B, IRGQ, UBE2H, IQCE, ERF, MTMR12, SULF1, OAS2, NR1D2, MICAL3, TGM2, MCC, VCL, LMNA, CREBBP, TNFRSF11B, BCL7A, ATP11A, DLG5, SLC36A1,
PDCD10, PSD4, ZNF547, GNG12, USP31, TMEM33, ARPC1B, FGFR3, SPTLC1, ECHDC1, NAV1, TMX3, NUS1, RAB5B, NIPAL3, FHIP1A, CHIC1, TMED8, MGME1, TOM1L1, EML4, UBR5, IGSF11, METTL16, YWHAZ,
CAV1, LMNB2, PDRG1, VAMP7, EP300, TMEM154, AC019117.1, AGPAT5, ZSWIM4, OSTM1, RNF103, KLHL42, CRTC3, MAP1LC3B, PANK1, EHD2, NABP1, SUMO3, ALAD, FNBP1L, ULK2, DPF2, GIT2, AMOTL1, MAP3K9,
URM1, RPS6KA1, UBTF, FAR1, CTC1, CCNE1, FKBP10, SELENON, STK39, ZWINT, CYP2U1, GMCL1, PSD3, TSPYL2, ITSN1, WBP2, ZBTB6, PAM, C1QBP, TIMM13, ZFP36L1, SIN3B, MYL6, PPM1F, PANK3,
DEPDC1B, PDGFRA, GLIS3, ATL3, TNRC6B, SHPK, KDELR2, PTPA, ALDH9A1, DCP1A, OAF, TNRC6A, ATXN1L, RABGEF1, EXTL2, PRPF40A, TSPYL5, KLF9, ARL10, RGS4, SIX4, LIFR, RBM5, MLLT10, SREK1,
UBE2G2, GRIN2A, UBN2, PLXNB2, ITPKB, NRN1, ECI2, PIP4K2C, KIF1B, FYTTD1, THBS2, CDS2, SPRY4, GLDN, TRIO, AGL, SRGAP2, OSBP, NET1, SEC31A, MTF1, EIF2B4, CFL2, SUN1, SLC25A37,
SUCO, GRB2, FBRSL1, PCDHGA12, ZBTB47, TCF12, PDPK1, DYRK1A, CALM2, C5orf24, LBH, RBM23, CREBZF, TRIP10, EPHA2, ERP29, RREB1, DDX6, PCDHA11, CDKN2A, CASTOR1, HP1BP3, PCDHGA8, SLC26A2, EN2,
GNAI2, TIMP2, DHX9, AIRIM, KIF18B, STX7, PTPN21, SUPT16H, DICER1, CLIP3, GJC1, FGFR1, NFKBIZ, GLCE, DDI2, PDCD6-AHRR, RPS10-NUDT3, PTBP3, ALDH1L2, SDC4, GPATCH2, HNRNPA2B1, BID, VAPB, ARID2,
MLEC, DOCK5, SPA17, ADNP, L1CAM, UBA1, PSMD1, RHOA, KLHL28, SP2, LMF2, MON2, MADD, WEE1, CHTF8, IQGAP1, DUSP3, MRPS23, SEPTIN9, NCEH1, EIF1AX, ZDHHC7, PTPN1, EXT2, PEG3,
GJA1, SLC12A9, PLEKHM3, ABCF2, FOXRED2, TRAFD1, BHLHE40, USO1, CDC50B, CERK, IRF8, CDK18, BICD2, LRRC61, SATB1, PCDH1, NACC2, JMJD4, SNTA1, GPX8, MTPN, BTBD3, AK4, ROCK1, CCNT2,
SUSD6, UBE4A, ORMDL3, ZNF710, TOMM20, RAPGEF1, TMEM126B, TSPAN12, RBPMS2, G3BP1, MRFAP1L1, MYH9, TCF4, HOXC11, TMEM129, USP7, TSC22D1, NDRG1, MAPKAPK3, MARVELD2, PLSCR4, RELL1, ECH1, FAM91A1, CWC22,
ZFX, ATP5F1C, SRPRB, ARHGAP29, SLC9D1, SERINC1, TSLIG3A, NOLC1, ARL8B, CST3, HSPB8, HOXB3, PI4K2A, ZNF639, POM121, SLC9A6, FXR1, OS9, SMAD2, CAVIN2, NFE2L1, RBBP7, PDLIM7, PSME3, APC,
NCBP2, RFLNB, TMEFF2, TARBP1, SPPL2A, TNS3, SPOCK2, ZSCAN25, SEC63, TET1, TXNRD1, COL4A1, NCOA2, SCARB1, C4orf46, MXD4, TM2D2, TBXA2R, HECTD1, PYGB, STEAP2, PLPP3, MAP3K1, ARGLU1, NID1,
DAPK1, SVIP, PCDHA8, KDM2A, RAB14, C1GALT1, PCDHGC5, POLR2D, LAPTM4B, RNF144A, IPCEF1, TPM1, UMPS, PODXL, USP9X, RPGR, WSB1, PRSS21, TAL1, PHIP, ANKRD52, SLC33A1, EHD1, DMD, TOLLIP,
NUFIP2, ANO5, PSMA1, SEPHS1, VMP1, TBCC, DCUN1D3, CREB3L2, NUP50, SNX16, AGO2, ADPRH, RNPEPL1, SPARC, DPYSL5, ING1, TMEM260, YIPF6, CNOT7, ADAM17, WDR82, ADSS2, ZBTB46, H2AZ1, SOX7,
ITGB5, PRTG, PLEC, TPCN1, PDCD6, SYPL1, XRCC5, CD164, SC5D, FAM169A, PCDHGA1, DDX3X, HPCAL1, ELAVL2, SIPA1L2, RNF122, RAP1A, SCML1, GAN, G6PC3, KPNB1, TMEM267, ASCC3, NUP153, DPY19L4,
PAPPA, TBK1, FAM177A1, MYO1D, YOD1, LSM4, LIN7C, DHCR7, SIK3, TSPAN15, PAFAH1B1, FBLIM1, AKT1S1, MXD1, EPHA4, PCDHA12, SLC38A12, SLC35F1, NME4, NIPSNAP2, P2RY1, CXXC1, PLEKHA2, DST, DCAF16,
KBTBD6, SLC20A2, COMMD5, SLC12A5, SRI, ESRP1, CLDN12, HOXA5, SNX6, SHLD2, FAM81A, PSKH1, TMEM248, DDX47, SREBF1, TRIAP1, SFXN1, EHF, DHCR24, ZNF451, BACE2, HSD17B12, PRDM6, CLDN5, AC004223.3,
AL031708.1, LIMS1, SH3GL3, NEGR1, TOMM34, RBPJ, SYF2, KAT14, ZBTB38, MGAT4A, TSEN54, SFXN5, MARK1, MAP4, TTL, CACFD1, CACUL1, ZMAT2, TMX1, BAG1, MESP1, PAPOLA, NEK6, TLCD3A, CDCA4,
BLOC1S5-TXNDC5, CLSTN1, TRIM2, TSR2, DCAF7, ZNF3, CMC2, SH3KBP1, STARD7, DCUN1D4, PEA15, DYNLT1, REXO1, MACF1, SLC60A2, MAML1, TFDP2, SMPD1, HIF1AN, PRELID3B, RAD21, KLHL24, RETREG1, GDI1, MAP3K21,
RAB22A, ALG11, ZSCAN22, NF1, VANGL1, ARRDC4, MAP2K4, PPIA, TLE4, ATP6V0E1, DIAPH1, FAM20B, AURKA, CYBRD1, LMO3, RAPH1, MAU2, TM7SF3, CTXN1, SLITRK6, SMARCC1, RELCH, BRWD3, NKX3-1, CCDC174,
VANGL2, GRIA3, ARHGAP1, STRN4, TAGAP, PPP1CC, GPD2, SPRY1, TASOR2, PLXNA2, C3orf38, LIN28B, H1-10, UBTD2, PDE10A, NCOA7, MPZL1, DNAJC8, CTDSP2, PTAR1, TNFAIP8, EIF2AK1, TBCK, SDC2, DCTN3,
DNAJC25-GNG10, PDE2A, RANBP10, CNN2, ARHGEF12, PFKFB3, ZNF783, ENTR1, TSC22D4, MPHOSPH9, CSDE1, EGR1, VPS50, SV2B, ARFIP1, NECTIN2, ABCC5, CDK2, TRDN, NHSL3, ANXA11, SURF4, H6PD, MIEF1, PNPLA2,
TANC2, PDE7A, ETNK1, TRABD, VCAN, DMXL2, AHNAK2, SH3BGRL2, PAN3, GLTP, BIRC6, ZC3H4, MMD, TBC1D13, LASP1, GABPB1, AHRR, SLC35F5, SF3A2, PCDHA10, TMTC1, CCNYL1, ADAMTS9, POLR1A, TCEAL1,
ZBTB35, YWHAQ, SCAMP2, C5orf15, NCALD, KPNA6, CD46, STK36, RRBP1, IGF1R, MAPKAPK2, FAM219A, GLO1, TAGLN2, PLAG1, P4HA2, WASF2, MASP1, GTF2E1, NUDT21, CDYL2, HNRNPH3, CENPL, MGAT5, TUB,
MRM2, CCAR1, SERP1, PPP1R3C, NEXMIF, RGS3, MVB12A, PARVB, WIPF2, TFPI, ELK4, PNMA2, ZC3H15, ZNF516, PCGF5, MYBL1, PPP2R2A, NOTCH3, MPZL3, CD81, YTHDF3, EDEM3, C2orf69, MICOS10, KLHL12,
AP000295.1, UBE2J1, ARL6IP5, MMP2, SHE, CDKN1A, SOS1, CLIC4, FNIP1, CDH2, ANGPTL2, CTDSP1, WBP4, ZBTB20, SKI, SORT1, APLN, RAPGEF6, PGM5, MYO1C, KIF3B, HAPSTR1, GPR107, RAD54L2, PSPC1,
TTC17, NR3C1, SOS2, NDST1, SSH1, CASP2, ABL2, ERMP1, SPOCK1, NRCAM, RBM18, WDTC1, GLOD4, RRAGD, PDXK, ECHS1, FHOD1, SLC35G1, HEXA, FOXN3, LARP1, SLC71A2, MIS12, JMJD1C, GNAL,
RPS6KA3, SLC48A1, TCEAL6, PCDHA5, AC087289.3, SGMS2, ANTXR1, ARFGEF3, CLDN1, SH3RF1, TMEM256-PLSCR3, MRPS25, FAM199X, PCDHGB6, ZC3H7A, SRGAP3, HMCES, FNBP1, ENPP2, DUS2, WDR37, USP14, DUSP1, AHNAK, ITPRID2,
MYZAP, TADA2B, NEBL, PHTF2, FKBP1A, AK3, KIF2A, ELAVL1, TNFSF15, LPP, THRB, KLHL5, RPS6KA4, UBE2D4, PABPC4L, LUZP1, AIDA, BCL9L, TET3, SMAD4, CCNG2, AMMECR1, UBE2V1, PTPRZ1, KIF13B,
USP48, FLI1, RAD23B, UBR4, AC046185.1, GATA3, PDHB, TNFRSF10D, CDON, RAB11FIP5, ETS2, WTAP, VPS35, PCDHGB4, SNX1, CDK17, NUAK2, MAPK9, PAQR4, TFPI2, C2CD2L, CH25H, CPT1A, IRF2BP2, FZD3,
SOX9, PCDHGA4, RALGDS, STK4, SGK1, CD109, RAVER1, CALD1, TAF1C, PDPR, KIF11, DYM, PIGM, MAPK10, MKI67, RARG, NRP2, CCDC137, ADCY1, MKNK2, DLX2, LONRF1, NETO2, THEM6, SAR1A,
RPL5, UBA6, NTRK2, NGRN, KANK1, AKR7A2, CPD, UBE2G1, NEK7, NUDT3, PLIN3, PALLD, KMT2A, SLC5A3, RYR2, RTN3, BCL2L1, SHCBP1, TP53INP1, OGFOD2, UHMK1, FZD8, PI4K2B, CD59, UBE2B,
HIVEP1, INTS4, AGO3, HNRNPA3, LARP4B, MAPK4, FCHO2, PPT1, TMOD2, AC005520.1, ESR1, DCTN4, ALDOC, ANKLE2, CEP85L, CDC73, ASPNAT, P4HA1, NIBAN1, PHC2, PCDHGA3, HBP1, MYLIP, MSN, SPTLC2,
SLC37A1, RASGRP3, SGCB, ERBB3, LITAF, PGM2, SMOC2, CRAMP1, ANTXR2, SDF2L1, PCDHGA5, SYPL2, TBL1XR1, LBR, RBM47, PARVA, SERPINE2, TGIF1, SLBP, TFAP4, ORAI2, BCAT1, LRRC41, ARL6IP6, ITPRIPL2,
USP53, DDIAS, ARRDC3, CAST, GRSF1, NBN, STING1, OSBPL3, BCL2, STK26, ADAM10, NXT2, PNKD, PHKA1, KPNA1, MARCHF8, EIF1AY, ETV1, PNPLA8, ADAM19, SON, MECP2, ARF3, KIDINS220, CRCP,
PML, ZNF25, CAMTA1, STK38, FNDC3A, FAT3, PPP2R5C, NIBAN2, PTP4A1, BTBD10, IRX3, PPP1R3B, AC009879.2, LUC7L2, ATP9A, UBA2, PSAT1, FIGNL1, FOXC1, SNAI2, CCDC88A, NUP43, WASF1, CCND2, AC120057.2,
CUX1, LGALSL, AGAP3, ULK1, VAMP2, PCNX1, TCEA1, PCDHGB2, CSNK1G1, FBXL18, NAV2, MPRIP, SLC35A4, MTUS1, SRPK2, TGFBR2, NT5E, NEK2, RAB36, RCBTB1, SPTBN1, AC008695.1, ADARB1, CHIC2, ASCC2,
SPCS3, DUS1L, SORBS1, CBL, ATF6, SDF4, TXLNG, INSIG1, RANGAP1, NACC1, GXYLT1, LIPG, TMEM263, VPS37B, SSH2, EGR2, ADI1, VCF1, BSDC1, RAP1B, SMOX, RFFL, PHF6, SH3PXD2B, RBM12,
LRRC1, GPATCH2L, PPP6R2, TPP1, ATP7A, SAMD4B, TMCC1, ONECUT2, PCDHGC4, KLF2, SLC15A4, SESN3, HMGXB4, ZXDB, SULF2, TJP2, DENND5B, RBM24, DNAJC14, RHOG, ERI1, WDR44, PPP6R3, CAPN2, GNB3,
SEPTIN8, PPIF, SLC27A4, PNRC1, CALU, E2F2, IPO9, GPR37, RRAS, TIGAR, EPB41L2, ASB1, MEX3C, TPRG1L, NEMP1, MAPRE1, HSPB6, MTHFD2, MAP3K2, BLOC1S6, PYGO2, CEP350, NUCKS1, PGRMC2, PPP1R12B,
GOLGA1, RPS6KB1, TRIM13, DCBLD2, TECPR2, BCL2L13, SLC38A2, CHP1, BTBD7, ERBIN, SMU1, UBE2Z, EFNA5, BGN, SLC29A1, TJP1, SLC39A9, PROSER1, URI1, RYBP, AL358113.1, SELENOI, INTS14, AC069288.1, SPAST,
PRNP, TBC1D14, PRRX1, SORL1, TNFAIP1, CCNL2, HDIP1, ZCCHC24, RIMBP2, ZNF236, PXDN, CAMKK2, TTC38, CANT1, GGA1, PON2, NOC3L, SH3BP5L, ANKRD39, ZNF346, PER2, PRPF4, TEAD1, ALDH3A2, P3H2,
TMEM123, GRPEL2, PIM3, CHMP1A, DNAJB12, STIMATE, AGFG2, CDC42SE1, CLIP1, SLC12A2, SH3PXD2A, SENP2, GRB10, TMEM50B, DYNC1LI2, ANKRD27, RPS6KA5, AC114490.1, NUMA1, ARPC5, ASB8, ATP11C, ITGB1, LONRF2, CLDN4,
SLC23A2, B4GALT1, IRF1, RRP15, SLC30A7, FERMT2, MED14, DLC1, ACTN1, RPL31, ASH1L, FAM107B, LANCL1, ANXA5, SCNN1A, PINX1, EEIG2, ACTN4, TNFRSF21, CPOX, CNEP1R1, RRAGA, TLN1, TACC2, COCH,
TP53INP2, MEAK7, NIN, RGMA, QSOX1, KLHDC10, PITPNM2, MDK, MTX3, YTHDF2, CYB5D1, TRIB3, ECPAS, ELL2, RAB2B, SMAP2, MTAP, NR2C2, RCAN1, GYS1, SNRK, HNRNPH2, IFNGR1, COA4, PLOD3,
MGAT4C, RBM39, RYK, ECE1, PBX3, ST8SIA2, MXRA7, ACTA2, AMFR, HIPK3, PSEN1, SASH1, CYB5R3, LTA4H, NAP1L1, PNN, SERTAD4, IL11, HLF, AL135905.2, PCDHGA7, AC018523.2, BAG2, SEMA4B, KATNAL1,
AFAP1, LAMC1, CCDC6, NDFIP1, AGFG1, TMEM109, PIK3C2A, KDM5A, MYDGF, ATP2B4, CBFB, ATP2A2, TNFRSF13C, SREBF2, EIF3B, MAFG, LTBP3, PCDHGB1, GPC1, FRMD6, PLEKHG1, TMED10, PKN2, IRS2, PIM1,
PLP2, TNPO1, APEX2, SRSF6, RHBDD2, STX1A, IGF2, ABRAXAS2, MED13L, PRRT2, CBX6, MCFD2, LMAN1, MEAF6, DDA1, NKAIN2, SATB2, BRD4, ZNF148, ATP1A1, FOXG1, ATP5MC3, FAM120A, SFT2D3, OSBPL8,
HIPK1, SKP2, FRS2, IDS, SRPK1, CMTM7, HSPG2, ZBED4, LDLRAP1, NUDCD2, ABHD17B, CYP1B1, ATPAF1, FAM174B, HTRA2, MEF2C, TNFRSF10B, GRAMD2B, TFE3, SGPL1, GRHL3, VPS26B, PPIP5K2, DEPDC1, MAPK1IP1L,
NPTN, AC004687.2, GANAB, JARID2, TOR1B, GALNT2, KDM4A, MAVS, SNX17, PARP14, NCK2, OSBPL10, SRM, PRRG1, SOD2, AFF1, PTPRB, RNF169, PRKG1, GPM6B, GMFB, GINM1, DDX51, RAD51AP1, LPCAT3,
PKP2, DCAF10, MCU, PAWR, KAT6A, HEATR1, APOLD1, RAI14, DGKZ, IPO8, PALD1, CTNNB1, MAPK1, GPC4, AP001267.5, ADGRL2, PTPN4, SACM1L, LYPD3, UNC119B, AC091167.2, SDCBP, SRSF2, ZNF207, EMSY,
PRDX1, PCDHGB5, NUCB1, TMEM229B, SLC25A13, ZC3H14, TAOK1, VPS37C, ARL5B, NDC1, GNB4, REPS2, IP6K2, FAM76B, TMEM80, CPEB2, TSPAN9, ITCH, PABIR2, EIF2S3, DRP2, TTC3, CARNMT1, ICE1, NFIA,
CBX7, TRIM5, RASSF2, LYRM7, RHOU, ENSA, PDE12, GNAI3, MTURN, CADM1, PRPF3, MTA2, DYNC1LI1, AP001931.2, ADIPOR2, TMEM41A, ACTR2, TMEM132B, ZNF581, FAM219B, CETN2, CTDSPL2, SMC6, ACTR1A, USP25,
ERG28, USP22, ATMIN, TMEM181, HELZ, MCM7, TWF1, CTSH, ZKSCAN1, DAP, PALS2, SNX30, ABCE1, DLAT, DENND6A, TACC1, TOB2, BLMH, BAIAP2L1, PREB, WNK1, SLC22A15, UBIAD1, HGSNAT, ZCCHC3,
EPG5, DENND4C, ZC3H12C, TRPS1, EZH2, ETS1, PURB, AC021087.5, KPNA4, SEC23IP, HIPK2, FMR1, FLOT2, NIP7, TARBP2, LMO4, LSM8, GLMP, NRIP1, MYADM, IFRD2, AKT2, GRIA4, RGS5, ELOVL5,
TRUB1, DNM2, AC010422.8, CCDC25, CD276, BAX, PLCB1, RNF217, LRRFIP1, XPO4, YPEL5, PTPN14, DNAJB9, CRIPT, RNF216, KSR2, SPRY2, AIP, PUM1, UBE3A, EPS15, COL12A1, PIP4K2B, KPNA3, SLC16A9,
ZNF410, BCL2L11, UGGT1, SYT4, TGFBR1, MAP1B, WDR83OS, VAMP3, TPD52L2, TBC1D16, SIPA1L1, NEDD4, FSTL1, SOCS5, TM4SF1, TPM3, TUBB6, CNPY2, DHFR, FLNB, ZNF264, LEPROT, CAPN1, CRK, ASAP1,
AL591806.2, XPO5, ABHD12, TMSB4X, TIRAP, CMPK1, CYB561A3, ZNF561, SEMA6A, DAZAP2, TUBA1A, PANX1, GLUD1, OTUD4, LRRC20, LRP6, VPS26A, POLR3H, SLC40A1, S100PBP, CEBPA, SMARCE1, CDC42SE2, QSER1, OXSR1,
YME1L1, M6PR, APBB2, LMAN2L, PRRC1, DEDD, AL162417.1, CNKSR3, LRRC8A, AC011511.4, DNASE1L1, KLHL15, TMEM214, LRCH2, TBC1D5, ELMOD1, KCTD10, ELMO1, EVI5, PCDH18, ZNF592, ITGA3, MTCL2, MAP4K4, NUP210,
DAD1, AKIRIN1, ARPP19, SEL1L, ATXN10, MEA1, SENP1, SNX18, SIAH2, ZNF605, SLC9A3, ZMAT3, RBP4, DUS4L-BCAP29, TGIF2, CIAPIN1, FAM193A, SOX4, GABPB2, PATL1, TMBIM6, FOSL2, ABHD2, PLAGL2, EFHD2,
CAPN7, ZDHHC17, TRIM35, CHST1, TMEM70, TRAM2, CANX, ANKRD10, RPS23, HLA-DQA1, TAB2, AMOTL2, ATF7, GATA6, SIKE1, WDFY3, CAVIN3, SLITRK2, COBLL1, SCD, KIF3A, TSC22D3, FAM53B, GLT8D1, SRF,
ASPH, NREP, CPNE8, MRTFB, CASD1, SEH1L, ISCA2, NARF, LIMCH1, LCLAT1, SNX9, ERAP1, LYSMD3, MTHFR, ZNF322, HEG1, NKAPD1, RAP2A, TENM1, TNS1, ZNF449, AASDHPPT, DNAJB14, PCMTD2, TRIM21,
GALNT1, MTRR, SETD7, IRF2BPL, PCDHA2, ZNF614, DTX4, ENPP4, RPP25L, PRKAA1, PDE3B, TDG, CDC50A, ARL8A, DUSP6, KCNT2, WDR76, LTO1, STX10, AP2M1, EFCAB14, SPTY2D1, LHFPL2, NAE1, CAMK2A,
SCART1, EPS8, LRCH4, AGPAT4, POMT2, PHACTR2, TSPAN14, PREPL, NFYA, MCM2, CAVIN1, SLC11A2, TBX5, PTTG1IP, CBX2, FOXF2, MECOM, MACO1, PCDHA7, PNO1, CHMP1B, MRPS2

microRNA: hsa-miR-506-3p
